Organism: Rattus norvegicus
Source: Gene Ontology annotations
Aspect: biological process
Evidence codes: IEA electronic annotation; ISO sequence orthology; ISS sequence or structural similarity

Genes annotated directly (2):
- Ptpn22 (protein tyrosine phosphatase, non-receptor type 22): involved in, ISO
- Lep (leptin): involved in, ISS; IEA; ISO

Further genes annotated to more specific terms (11):
- Fcgr3a (Fc gamma receptor 3A)
- Flt3lg (Fms related receptor tyrosine kinase 3 ligand)
- Il12a (interleukin 12A)
- Il12b (interleukin 12B)
- Il12rb1 (interleukin 12 receptor subunit beta 1)
- Il12rb2 (interleukin 12 receptor subunit beta 2)
- Il15 (interleukin 15)
- Il18 (interleukin 18)
- Il23a (interleukin 23 subunit alpha)
- RT1-A2 (RT1 class Ia, locus A2)
- Stat5b (signal transducer and activator of transcription 5B)

GO term: regulation of natural killer cell proliferation
Any process that modulates the frequency, rate or extent of natural killer cell proliferation.
Identifier: GO:0032817
Synonyms: regulation of NK cell proliferation
Parent terms: is a regulation of natural killer cell activation; is a regulation of lymphocyte proliferation
Regulates: regulates natural killer cell proliferation
Child terms with annotated genes: positive regulation of natural killer cell proliferation (11)
